# PMC5550886-cddis2017345x5.xlsx-Myc Bound Up 48Hrs-Gene Symbol

Organism: Homo sapiens
Source: Enrichr library Rummagene signatures
Set type: gene sets mined from supplementary tables of open-access papers
Resource: https://rummagene.com/

Labelled up (1449):
A2M, AAK1, AAMDC, AASS, ABAT, ABCA1, ABCA2, ABCA5, ABCA7, ABCB4, ABCC3, ABCD1, ABCD2, ABCG1, ABHD2, ABHD4, ABLIM3, ABTB1, ACAN, ACBD7, ACKR3, ACSF2, ACSS3, ACVR2B, ADAM12,
ADAM19, ADAMTS10, ADAMTS16, ADAMTS2, ADCY2, ADD3, ADGRA2, ADGRB2, ADGRB3, ADGRG1, ADGRL2, ADGRL3, ADGRL4, ADGRV1, AFF2, AFF3, AGA, AGAP2, AGBL4, AGO4, AGPAT4, AHNAK2, AJM1, AKIP1, AKR1C1,
AKR1C2, AKR1C3, AKR1C4, ALDH1L1, ALDH2, ALDH3B1, ALDH4A1, ALDH6A1, ALOX12, ALPK1, ALS2, AMPH, ANG, ANGPTL2, ANK3, ANKRD12, ANKRD24, ANKRD44, ANO3, ANO5, ANXA4, AP3B2, APAF1, APBA1, APH1B,
APLF, APLP1, APOBEC3B, APOBEC3D, APOBEC3F, APOBEC3G, APOBEC3H, APOL6, AR, ARFGAP3, ARHGAP27, ARHGAP28, ARHGAP31, ARHGAP33, ARHGEF3, ARHGEF37, ARHGEF40, ARID4A, ARID5B, ARL15, ARL4C, ARL8A, ARMCX4, ARMH4, ARNT2,
ARRDC3, ARSA, ASAP3, ATF7, ATF7IP, ATF7IP2, ATG10, ATL1, ATOSA, ATOSB, ATP10B, ATP2A3, ATP2B4, ATP2C2, ATP7A, ATRNL1, ATXN1, AUTS2, AXIN2, B3GAT1, BAIAP3, BAZ2B, BBS12, BBS9, BCAS3,
BCL6, BDH2, BEAN1, BEND5, BHLHE41, BICC1, BLTP1, BMAL1, BMF, BMP1, BMPR1B, BMPR2, BPIFB4, BRD3, BRWD3, BTBD2, BTBD8, C1QTNF12, C1QTNF2, C1QTNF6, C1R, C1RL, CAB39L, CABP7, CACFD1,
CACNA1A, CACNA1G, CACNG6, CADM3, CALCOCO1, CALHM5, CAMK2D, CAMK2N1, CAP2, CAPN1, CAPN5, CARD11, CARD6, CARF, CASP6, CASP9, CASTOR1, CBLB, CBLN2, CBLN3, CCDC102A, CCDC40, CCDC69, CCDC7, CCDC80,
CCDC85A, CCL24, CCN4, CCNG2, CCR1, CD109, CD180, CD34, CD37, CD82, CD96, CD99, CD99L2, CDC42EP3, CDC42EP5, CDH11, CDH12, CDH6, CDK15, CDK19, CDK5R2, CDKN1C, CDKN2A, CDKN2B, CDKN2C,
CDKN2D, CDS2, CDSN, CEMIP2, CEP112, CEP126, CERS4, CFAP95, CFI, CHD3, CHD5, CHI3L1, CHN1, CHRD, CHRM2, CIB2, CLDN18, CLEC7A, CLIP2, CLIP3, CLSTN2, CLSTN3, CMKLR1, CMKLR2, CNIH3,
CNPY4, CNTN1, CNTNAP2, CNTNAP4, CNTRL, COL11A1, COL14A1, COL20A1, COL22A1, COL2A1, COL4A4, COL4A5, COL5A1, COL5A2, COL6A3, COL9A2, COLEC12, COPG2, COPZ2, CORO2B, CPE, CPEB4, CPLANE1, CPNE2, CPQ,
CPS1, CRACD, CRACDL, CRAT, CRB2, CREB3L1, CREB3L2, CREB3L4, CREBRF, CRHR1, CRISPLD1, CRLF1, CRMP1, CRPPA, CRYL1, CSGALNACT1, CSMD2, CSRNP3, CTHRC1, CTNNBIP1, CTPS2, CTSF, CTSK, CTSO, CUL7,
CUX2, CX3CL1, CXXC4, CYGB, CYP26B1, CYP2S1, CYP39A1, CYS1, CYTH2, CYTL1, CYYR1, DAB1, DAB2, DBNDD1, DBP, DCBLD1, DCDC2B, DCHS1, DCLK2, DDAH2, DDR1, DDX60, DECR1, DENND11, DENND1B,
DENND4C, DEPTOR, DGLUCY, DHTKD1, DIP2C, DKK3, DLEU7, DLG2, DLG3, DLL1, DMRTA1, DMTN, DMXL1, DMXL2, DNAAF8, DNAAF9, DNAH9, DNAJC22, DNAJC28, DNAJC4, DNASE2, DOCK1, DOCK11, DOK5, DOK6,
DPYD, DPYSL2, DQX1, DRAXIN, DRC11, DRD1, DRD2, DSC2, DST, DTX1, DTX3, DUSP15, DUSP18, DYNC1I1, DYNC2I1, DYSF, DZIP1L, EBF1, EBF4, ECM1, EDIL3, EDN2, EFEMP2, EFHC1, EFNA2,
EFNA4, EFNB3, EGF, EGR2, EHD2, EHF, EHHADH, EIF4E3, EIF4EBP2, EMX1, EMX2, EN1, ENC1, ENPP5, ENTPD8, EPHA3, EPHA4, EPHA5, EPHB2, EPHB3, EPHB6, EPHX2, EPN3, ERAP1, ESRRG,
ETNK2, ETV1, ETV6, EVA1C, EVC, EVI2A, EVI5L, EVL, EYA1, EYA2, F2RL2, F8, FAM110D, FAM114A1, FAM131B, FAM161B, FAM171A2, FAM20C, FAM222B, FAM234A, FAM76A, FANK1, FAP, FAT3, FAT4,
FAXC, FBLIM1, FBLN5, FBN1, FBN2, FBXL17, FBXL20, FBXL7, FBXO32, FCGRT, FER1L6, FGD5, FGF11, FGF9, FGGY, FIG4, FIGNL2, FKBP1B, FKBP7, FLOT2, FLRT2, FMNL1, FMNL2, FMO4, FN1,
FNDC3A, FOLR1, FOXF1, FOXO4, FOXP1, FOXS1, FREM2, FRK, FRMD5, FRMPD1, FRMPD4, FRS3, FSIP2, FST, FXYD6, FXYD6P3, FZD2, GAB1, GABARAPL1, GABARAPL3, GABRG2, GAL3ST4, GALC, GALNT15, GALNT16,
GALNT17, GALNT5, GALNT6, GALNT7, GALNT9, GANC, GAS6, GASK1B, GBA1, GBP1, GBP2, GBP3, GCNT1, GLI1, GLIPR2, GLMP, GLRB, GLT8D2, GM2A, GNAQ, GNG2, GNG7, GOLGB1, GPC2, GPC4,
GPC6, GPER1, GPM6A, GPNMB, GPR137C, GPR153, GPR161, GPR162, GPR173, GPR55, GPRASP1, GPRC5C, GPRIN3, GPX3, GRAMD2B, GRAP, GRAPL, GREB1, GRID2, GRIK2, GRIP1, GSN, GSTT1, GUCY1A2, GXYLT2,
H6PD, HAGH, HAPLN1, HAPLN2, HAS2, HAS3, HBP1, HCFC2, HDAC11, HDAC4, HEATR5A, HECTD4, HECW2, HEPH, HERC3, HERC6, HEXB, HEXIM2, HGSNAT, HHIP, HMCN1, HMGCL, HNMT, HOMEZ, HOXA13,
HOXA5, HOXB13, HOXB3, HOXB5, HOXB6, HOXC10, HOXC11, HOXC13, HOXC4, HOXC5, HOXC6, HOXC9, HOXD10, HR, HRCT1, HS1BP3, HS3ST5, HSD17B14, HSD17B3, HSF4, HTR2A, HTR2C, HTRA1, HTRA3, IDH2,
IDUA, IFI44, IFI44L, IFIH1, IFIT1, IFIT1B, IFIT2, IFNAR2, IFT27, IFT88, IGF2BP1, IGFBP5, IGFBP6, IGFBP7, IGFLR1, IGLON5, IGSF1, IGSF10, IKZF2, IL11RA, IL13RA1, IL17RC, IL17RD, IL2RB, IMPA2,
IMPG2, INAVA, INTS6L, IQCJ, IRF2BPL, ISLR, ITGB3, ITGB4, ITGB8, ITIH4, ITK, ITM2C, JAG1, JAK3, JAKMIP2, JAM2, JARID2, JAZF1, JPH3, JUP, KALRN, KANK4, KAT2B, KBTBD3, KCNA6,
KCNH8, KCNK10, KCNMA1, KCNMB4, KCNN1, KCNT2, KCTD16, KCTD18, KHDRBS3, KIAA0513, KIAA0825, KIAA1210, KIAA1549L, KIF13A, KIF13B, KIF26B, KIF3C, KIFC2, KLF12, KLF7, KLF9, KLHL14, KLHL2, KLHL22, KLHL24,
KLHL26, KLHL27, KLHL4, KLHL5, KLK10, KMT2E, KNDC1, KRCC1, KREMEN1, KRT14, KRT16, KRT6A, KRT6B, KRT6C, KSR2, L1CAM, LAMA2, LAMB2, LAMP2, LAT, LBH, LCA5, LCTL, LDHD, LDLRAD4,
LEFTY1, LEFTY2, LEMD1, LGR4, LHPP, LHX1, LIMCH1, LIN7A, LINC02210-CRHR1, LMBR1L, LMBRD2, LMCD1, LMF1, LMO3, LMO7, LMOD1, LNP1, LNX1, LOX, LOXL1, LOXL2, LOXL4, LPAR5, LPP, LRIG3,
LRMDA, LRP1B, LRRC17, LRRC4B, LRRK2, LRRN1, LRRTM3, LRSAM1, LSP1, LTBP1, LURAP1L, LYPD1, LYRM9, LZTS1, MACF1, MACROH2A2, MAF, MAGED2, MAGEL2, MAMDC2, MAML2, MAML3, MAN2B1, MAN2B2, MANBA,
MANSC1, MAP1A, MAP1B, MAP2K6, MAP3K7CL, MARCHF2, MARF1, MATN3, MAVS, MBD5, MBNL2, MBNL3, MCF2L, MCTP1, MDGA1, MDGA2, MEF2C, MEGF9, MEIS1, MFSD1, MFSD2A, MFSD6, MGP, MICAL1, MICU3,
MINDY1, MLYCD, MMD, MMP14, MMP15, MMP19, MMP9, MN1, MNDA, MOSPD2, MOV10L1, MOXD1, MPDZ, MPND, MPPE1, MR1, MRC2, MSRB2, MTCL3, MTMR11, MUC15, MVB12B, MVP, MX1, MX2,
MXD3, MXD4, MYCL, MYCLP1, MYCN, MYD88, MYH11, MYO10, MYO15B, MYO6, MYO7A, MYO9A, MYOCD, MYRF, NAALAD2, NAGK, NANOS3, NAP1L2, NAP1L3, NATD1, NAV2, NBEA, NBEAL1, NCAM1, NCAM2,
NCOA1, NCOA2, NEBL, NEDD9, NELL1, NEO1, NES, NFATC4, NFE2, NFIA, NGFR, NICN1, NIPAL3, NIPSNAP3A, NIPSNAP3B, NKD1, NKX2-2, NKX3-2, NLGN1, NMNAT2, NMRK1, NNT, NODAL, NOS1, NOSTRIN,
NOTUM, NOVA1, NOX4, NOXA1, NPB, NPFFR1, NPTXR, NPY1R, NR3C2, NRBP2, NRN1, NRP1, NSG1, NTM, NTNG2, NUAK1, NUDT18, NWD1, NYNRIN, OASL, OBSCN, OLFM2, OLFML2A, OLFML3, OMG,
OPHN1, OPTN, OR4M1, OR4M2, OR4M2B, OR4Q3, ORAI3, OSBP2, OSBPL10, OSBPL5, OSCAR, PABPC4L, PACS2, PAK3, PALM, PALMD, PAMR1, PANX2, PAOX, PAPLN, PAQR8, PARD3B, PARP10, PARP14, PARP9,
PARVG, PAX7, PBLD, PBX1, PBXIP1, PCDH18, PCDHA1, PCDHA10, PCDHA11, PCDHA13, PCDHA2, PCDHA4, PCDHA5, PCDHA6, PCDHA8, PCDHB10, PCDHB11, PCDHB12, PCDHB13, PCDHB14, PCDHB15, PCDHB16, PCDHB4, PCDHB5, PCDHB6,
PCDHB7, PCDHB8, PCDHB9, PCDHGA10, PCDHGA4, PCDHGA5, PCDHGA6, PCDHGA8, PCDHGA9, PCDHGB1, PCDHGB2, PCDHGB5, PCDHGB7, PCDHGB8P, PCDHGC3, PCDHGC5, PCMTD1, PCSK1, PCSK4, PCSK5, PCYT1B, PDCD4, PDE4B, PDE8B, PDGFB,
PDGFRA, PDGFRB, PDK2, PDZD2, PECR, PELI1, PEX1, PGAP3, PGM2L1, PGPEP1, PHF11, PHF21A, PHLDA1, PHTF1, PHYH, PHYHIP, PI15, PI4K2B, PIEZO2, PIK3IP1, PIK3R1, PINK1, PIP5KL1, PITPNM3, PITX2,
PJA2, PKD1L2, PKD2, PKDREJ, PKHD1, PLA2G7, PLA2R1, PLCB2, PLCD1, PLCE1, PLCH1, PLD5, PLEKHA4, PLEKHB1, PLEKHG1, PLEKHG2, PLEKHG6, PLEKHH1, PLEKHH2, PLP1, PLPP4, PLSCR4, PLXDC2, PLXNA2, PLXNA4,
PLXNB1, PLXNB3, PLXNC1, PMEPA1, PMP22, PNPLA8, PNRC1, PODNL1, POLD4, POLR3GL, POU6F1, PPARGC1A, PPP1R1A, PPP1R21, PPP1R3B, PPP1R3D, PPP2R3A, PPP2R5B, PRAF2, PRDM1, PRICKLE1, PRICKLE2, PRKACA, PRKCA, PRKD1,
PROCA1, PROS1, PROX1, PRR16, PRR29, PRRT2, PRSS33, PRSS35, PRX, PSKH1, PSMB9, PTCH1, PTGFR, PTGIS, PTK2B, PTN, PTP4A3, PTPN14, PTPN9, PTPRCAP, PVRIG, PWWP3B, PXDN, PYHIN1, PYROXD2,
R3HDM2, RAB11FIP4, RAB27B, RAB42, RAB5B, RABGAP1L, RAI2, RALGPS1, RAMP2, RASA4, RASA4B, RASSF4, RASSF6, RASSF9, RBM43, RBMS3, RBP1, RCAN2, RCAN3, RCOR3, RECK, REEP1, REEP2, RENBP, RHBDF1,
RHBDL3, RHOBTB1, RHOJ, RIMS3, RNASE1, RNASE4, RNASEL, RNF112, RNF146, RNF150, RNF182, RNF217, RNF43, RNFT2, ROGDI, ROR1, RORB, RPS6KA2, RRAGC, RSPO3, RTKN2, RTL8A, RTL8B, RTL8C, RTL9,
RTN1, RTN2, RUFY3, RUNX1, RUNX2, RUNX3, RWDD2A, S1PR3, SALL4, SAMD14, SAMD9L, SANBR, SAP30L, SAT2, SATB1, SBK1, SCARB2, SCN1B, SCN2A, SCN2B, SCN3A, SDC3, SDK1, SDK2, SEC24D,
SECISBP2L, SELENBP1, SELENOP, SELL, SEMA3A, SEMA3C, SEMA3D, SEMA3F, SEMA4B, SEMA6C, SENP7, SEPTIN1, SEPTIN3, SEPTIN4, SEPTIN6, SEPTIN8, SERINC2, SERPINA1, SERPINA3, SERPINB5, SERPINE2, SERPINF1, SERPING1, SESN3, SESTD1,
SETBP1, SFXN5, SGCE, SGSM3, SH3BGRL, SH3TC2, SHANK1, SHC2, SHC3, SHISA3, SHISA4, SHROOM2, SIAE, SIDT2, SIL1, SIX5, SLAIN1, SLC12A5, SLC12A6, SLC12A7, SLC14A1, SLC15A3, SLC16A14, SLC16A2, SLC17A5,
SLC17A7, SLC22A15, SLC22A17, SLC24A1, SLC25A24, SLC25A42, SLC26A2, SLC26A9, SLC29A4, SLC2A10, SLC2A12, SLC2A14, SLC2A3, SLC35E2A, SLC35E2B, SLC37A1, SLC40A1, SLC44A1, SLC44A2, SLC44A3, SLC44A5, SLC46A3, SLC4A3, SLC5A9, SLC66A3,
SLC67A1, SLC6A16, SLC7A10, SLC8A2, SLCO2A1, SLFN11, SLFN13, SLFN5, SLITRK6, SLN, SMAD6, SMARCA1, SMARCA2, SMIM10, SMIM10L2A, SMIM10L2B, SMIM14, SMPD1, SMPDL3A, SNAI2, SNAP25, SNX16, SNX21, SNX29, SNX29P2,
SOBP, SOCS2, SORBS2, SORCS1, SORCS2, SORT1, SOS2, SOSTDC1, SOX2, SOX4, SOX5, SOX6, SP8, SPAAR, SPATA6, SPG11, SPINK5, SPOCK3, SPP1, SPSB2, SPSB4, SPTBN4, SPTBN5, SPTLC3, SQOR,
SSC4D, SSC5D, SSH3, SSPN, ST3GAL5, STAM2, STARD5, STAT2, STC1, STEAP3, STK32A, STK32B, STON1, STON1-GTF2A1L, STXBP5L, SULF1, SULT1A1, SULT1A2, SULT1A3, SULT1A4, SUMF1, SUOX, SUSD4, SWT1, SYNC,
SYNDIG1, SYNE2, SYNGR1, SYNPO, SYT11, SYT2, SYT8, SYTL1, TAB3, TAFA2, TAFA5, TAMALIN, TAS2R19, TAS2R20, TAS2R30, TAS2R31, TAS2R33, TAS2R36, TAS2R43, TAS2R45, TAS2R46, TAS2R50, TBC1D19, TBC1D2, TBCEL,
TBX15, TBX3, TCAF1, TCEA2, TCEAL3, TCEAL5, TCEANC, TCF4, TCIM, TCN2, TCP11L2, TDRD6, TDRD7, TEAD2, TECPR2, TENM2, TENM4, TET1, TET2, TGFB1I1, TGFB3, TGM5, THBS3, THNSL2, TIAM2,
TIMP2, TJP3, TLCD2, TLE2, TLN2, TLR3, TLR5, TLX2, TMCC2, TMEM100, TMEM106B, TMEM121B, TMEM132E, TMEM144, TMEM151B, TMEM175, TMEM176A, TMEM178B, TMEM200A, TMEM200C, TMEM255A, TMEM255B, TMEM260, TMEM37, TMEM59L,
TMEM87B, TMEM8B, TMEM92, TMPRSS2, TNFAIP6, TNFRSF11B, TNFRSF14, TNIK, TNK1, TNRC6C, TNXA, TNXB, TOM1L2, TOX, TOX3, TP53I11, TP53INP1, TP53INP2, TP73, TPP1, TPPP, TRANK1, TRAPPC6B, TRAPPC9, TRIB2,
TRIL, TRIM2, TRIM46, TRIM6, TRIOBP, TRO, TRPC3, TRPM4, TRPS1, TSC22D1, TSHZ1, TSHZ2, TSHZ3, TSPAN2, TSPYL4, TTC13, TTC28, TTC9, TTLL1, TTLL3, TTLL7, TTYH1, TUBA1A, TUBA3C, TUBA3D,
UACA, UBA7, UBE2H, UGP2, UNC13D, UNC5A, UNC5B, UNC5C, UNC79, UNC80, USH1G, USP13, USP51, UTRN, VAMP1, VANGL2, VAT1L, VCAN, VPS13C, VPS39, VSIG10, VWA5A, VWA5B2, VWF, WASHC3,
WBP1L, WDFY3, WDR81, WDTC1, WIPF1, WIPI1, WNT11, WNT5A, WNT5B, WNT6, WSCD2, WWTR1, XKR4, XKR5, XXYLT1, XYLT1, YPEL1, YPEL2, YPEL3, YPEL4, YPEL5, ZBED3, ZBTB4, ZBTB41, ZBTB46,
ZC2HC1A, ZC4H2, ZCCHC24, ZDHHC15, ZDHHC2, ZEB2, ZER1, ZFHX3, ZFHX4, ZFYVE1, ZHX2, ZNF117, ZNF124, ZNF136, ZNF185, ZNF280D, ZNF362, ZNF365, ZNF385B, ZNF423, ZNF462, ZNF467, ZNF490, ZNF503, ZNF521,
ZNF536, ZNF595, ZNF606, ZNF608, ZNF618, ZNF623, ZNF670, ZNF688, ZNF703, ZNF708, ZNF709, ZNF716, ZNF718, ZNF726, ZNF728, ZNF732, ZNF821, ZNF827, ZNF880, ZNF90, ZSCAN2, ZSCAN30, ZSWIM8, ZYG11B

Study: PMC5550886
